Curated gene-disease associations, Comparative Toxicogenomics Database
Organism: Homo sapiens
Each line gives the genes, then the name.

TAF4B (OMIM 615841) -> SPERMATOGENIC FAILURE 13
ZMYND15 (OMIM 615842) -> SPERMATOGENIC FAILURE 14
SYCE1 (OMIM 616950) -> SPERMATOGENIC FAILURE 15
SUN5 (OMIM 617187) -> SPERMATOGENIC FAILURE 16
PLCZ1 (OMIM 617214) -> SPERMATOGENIC FAILURE 17
MSH4 (OMIM 108420) -> SPERMATOGENIC FAILURE 2
SYCP3 (OMIM 270960) -> SPERMATOGENIC FAILURE 4
SPATA16 (OMIM 102530) -> SPERMATOGENIC FAILURE 6
NR5A1 (OMIM 613957) -> SPERMATOGENIC FAILURE 8
DPY19L2 (OMIM 613958) -> SPERMATOGENIC FAILURE 9
TEX11 (OMIM 309120) -> SPERMATOGENIC FAILURE, X-LINKED, 2
SPTB (OMIM 616649) -> SPHEROCYTOSIS, TYPE 2
TRIP4 (OMIM 616866) -> SPINAL MUSCULAR ATROPHY WITH CONGENITAL BONE FRACTURES 1
ASCC1 (OMIM 616867) -> SPINAL MUSCULAR ATROPHY WITH CONGENITAL BONE FRACTURES 2
ASAH1 (OMIM 159950) -> SPINAL MUSCULAR ATROPHY WITH PROGRESSIVE MYOCLONIC EPILEPSY
CHCHD10 (OMIM 615048) -> SPINAL MUSCULAR ATROPHY, JOKELA TYPE
FGF14 (OMIM 193003) -> SPINOCEREBELLAR ATAXIA 27A
MAP3K20 (OMIM 616890) -> SPLIT-FOOT MALFORMATION WITH MESOAXIAL POLYDACTYLY
TBX6 (OMIM 122600) -> SPONDYLOCOSTAL DYSOSTOSIS 5
B3GALT6 (OMIM 271640) -> SPONDYLOEPIMETAPHYSEAL DYSPLASIA WITH JOINT LAXITY, TYPE 1, WITH OR WITHOUT FRACTURES
AIFM1 (OMIM 300232) -> SPONDYLOEPIMETAPHYSEAL DYSPLASIA, X-LINKED, WITH HYPOMYELINATING LEUKODYSTROPHY
CHST3 (OMIM 143095) -> SPONDYLOEPIPHYSEAL DYSPLASIA WITH CONGENITAL JOINT DISLOCATIONS
TRPV4 (OMIM 184095) -> SPONDYLOEPIPHYSEAL DYSPLASIA, MAROTEAUX TYPE
COL2A1 (OMIM 271700) -> SPONDYLOPERIPHERAL DYSPLASIA
LGALS3 (PMID 29769800) -> ST Elevation Myocardial Infarction
COL9A1 (OMIM 614134) -> STICKLER SYNDROME, TYPE IV
COL9A2 (OMIM 614284) -> STICKLER SYNDROME, TYPE V
STING1 (OMIM 615934) -> STING-ASSOCIATED VASCULOPATHY, INFANTILE-ONSET
PDE10A (OMIM 616922) -> STRIATAL DEGENERATION, AUTOSOMAL DOMINANT 2
VAC14 (OMIM 617054) -> STRIATONIGRAL DEGENERATION, CHILDHOOD-ONSET
AP4E1 (OMIM 184450) -> STUTTERING, FAMILIAL PERSISTENT, 1
PPA2 (OMIM 617223) -> SUDDEN CARDIAC FAILURE, ALCOHOL-INDUCED
PPA2 (OMIM 617222) -> SUDDEN CARDIAC FAILURE, INFANTILE
CSF2RB (OMIM 614370) -> SURFACTANT METABOLISM DYSFUNCTION, PULMONARY, 5
GDF5 (OMIM 615298) -> SYMPHALANGISM, PROXIMAL, 1B
PCSK5 (PMID 18519639); VANGL1 (OMIM 600145) -> Sacral defect and anterior sacral meningocele
POMC (PMID 19533139) -> Sacroiliitis
TWIST1 (PMID 11474656) -> Saethre-Chotzen Syndrome with Eyelid Anomalies
F5 (PMID 18382986); PROS1 (PMID 18382986); PLAU (PMID 10668740) -> Sagittal Sinus Thrombosis
PLAG1 (OMIM 181030) -> Salivary Gland Adenoma, Pleomorphic
